Gene list: TG(18:0/20:2n6/18:2(9Z,12Z))
Species: Homo sapiens
Database: Harmonizome dataset HMDB Metabolites of Enzymes
Link: http://www.hmdb.ca/metabolites/HMDB45139
Set type: metabolite
Association: protein-metabolite associations by manual literature curation
Measurement: association by literature curation

Genes (34):
- DGAT1 (diacylglycerol O-acyltransferase 1)
- APOB (apolipoprotein B)
- PLB1 (phospholipase B1)
- LIPG (lipase G, endothelial type)
- PNLIPRP1 (pancreatic lipase related protein 1)
- CD36 (CD36 molecule (CD36 blood group))
- PNPLA3 (patatin like domain 3, 1-acylglycerol-3-phosphate O-acyltransferase)
- CEL (carboxyl ester lipase)
- CETP (cholesteryl ester transfer protein)
- LIPA (lipase A, lysosomal acid type)
- P4HB (prolyl 4-hydroxylase subunit beta)
- MOGAT1 (monoacylglycerol O-acyltransferase 1)
- MOGAT3 (monoacylglycerol O-acyltransferase 3)
- DGAT2 (diacylglycerol O-acyltransferase 2)
- PNLIPRP2 (pancreatic lipase related protein 2 (gene/pseudogene))
- CES1 (carboxylesterase 1)
- MOGAT2 (monoacylglycerol O-acyltransferase 2)
- LIPC (lipase C, hepatic type)
- CPT1A (carnitine palmitoyltransferase 1A)
- PNPLA4 (patatin like domain 4, phospholipase and triacylglycerol lipase)
- SLC27A1 (solute carrier family 27 member 1)
- APOA5 (apolipoprotein A5)
- APOA1 (apolipoprotein A1)
- CPT2 (carnitine palmitoyltransferase 2)
- APOC3 (apolipoprotein C3)
- LIPF (lipase F, gastric type)
- MGLL (monoglyceride lipase)
- PNLIP (pancreatic lipase)
- APOE (apolipoprotein E)
- APOA4 (apolipoprotein A4)
- LIPE (lipase E, hormone sensitive type)
- CPT1B (carnitine palmitoyltransferase 1B)
- LPL (lipoprotein lipase)
- MTTP (microsomal triglyceride transfer protein)
